Organism: Homo sapiens
Source: Harmonizome dataset Pathway Commons Protein-Protein Interactions
Set type: interacting protein
Association: protein-protein associations from low-throughput or high-throughput protein-protein interaction data
Measurement: association by data aggregation

Genes (24):
ASH2L, WDR5, ZNF462, SMARCA5, BPTF, KMT2B, DPY30, SMARCE1, TSC22D1, SMARCA1, BACC1, RBBP5, HCFC1, UROD, HABP4, TNNT1, CXXC1, SATB2, NR1H2, AKAP8, MTA2, JMJD6, NCOR1, RBBP4

Set: HMGXB4
HMG box domain containing 4. High mobility group (HMG) proteins are nonhistone chromosomal proteins. See HMG2 (MIM 163906) for additional information on HMG proteins.[supplied by OMIM, Nov 2010] (NCBI Entrez Gene Database, 10042)
Link: http://www.ncbi.nlm.nih.gov/gene/10042
